Gene set: GOBP_ESTABLISHMENT_OF_VESICLE_LOCALIZATION
Species: Mus musculus
Database: MSigDB 2026.2.Mm, GO biological process
Description: establishment of vesicle localization
Exact source: GO:0051650

Members (145):
- a (nonagouti)
- Actn4 (actinin alpha 4)
- Ap1g1 (adaptor protein complex AP-1, gamma 1 subunit)
- Ap1s2 (adaptor-related protein complex 1, sigma 2 subunit)
- Ap3b1 (adaptor-related protein complex 3, beta 1 subunit)
- Ap3b2 (adaptor-related protein complex 3, beta 2 subunit)
- Ap3d1 (adaptor-related protein complex 3, delta 1 subunit)
- Ap3m1 (adaptor-related protein complex 3, mu 1 subunit)
- Ap3m2 (adaptor-related protein complex 3, mu 2 subunit)
- Ap3s1 (adaptor-related protein complex 3, sigma 1 subunit)
- Ap3s2 (adaptor-related protein complex 3, sigma 2 subunit)
- Arf1 (ARF GTPase 1)
- Atp13a2 (ATPase type 13A2)
- Atp9a (ATPase, class II, type 9A)
- Baiap3 (BAI1-associated protein 3)
- Bicdl1 (BICD family like cargo adaptor 1)
- Bicdl2 (BICD family like cargo adaptor 2)
- Bloc1s1 (biogenesis of lysosomal organelles complex-1, subunit 1)
- Bloc1s2 (biogenesis of lysosomal organelles complex-1, subunit 2)
- Bloc1s3 (biogenesis of lysosomal organelles complex-1, subunit 3)
- Bloc1s4 (biogenesis of lysosomal organelles complex-1, subunit 4, cappuccino)
- Bloc1s5 (biogenesis of lysosomal organelles complex-1, subunit 5, muted)
- Bloc1s6 (biogenesis of lysosomal organelles complex-1, subunit 6, pallidin)
- Borcs5 (BLOC-1 related complex subunit 5)
- Btbd8 (BTB domain containing 8)
- Cadps (Ca2+-dependent secretion activator)
- Cadps2 (Ca2+-dependent activator protein for secretion 2)
- Ccdc186 (coiled-coil domain containing 186)
- Cdh3 (cadherin 3)
- Cdk5 (cyclin dependent kinase 5)
- Chmp2a (charged multivesicular body protein 2A)
- Cln3 (CLN3 lysosomal/endosomal transmembrane protein, battenin)
- Cnih2 (cornichon family AMPA receptor auxiliary protein 2)
- Cops5 (COP9 signalosome subunit 5)
- Ctnnb1 (catenin beta 1)
- Dctn1 (dynactin 1)
- Dctn2 (dynactin 2)
- Dnm1 (dynamin 1)
- Dnm2 (dynamin 2)
- Dnm3 (dynamin 3)
- Dpysl2 (dihydropyrimidinase-like 2)
- Dtnbp1 (dystrobrevin binding protein 1)
- Dync1i1 (dynein cytoplasmic 1 intermediate chain 1)
- Eipr1 (EARP complex and GARP complex interacting protein 1)
- F8a (factor 8-associated gene A)
- Fgfr2 (fibroblast growth factor receptor 2)
- Fnbp1l (formin binding protein 1-like)
- Fyco1 (FYVE and coiled-coil domain containing 1)
- Gpr143 (G protein-coupled receptor 143)
- Hap1 (huntingtin-associated protein 1)
- Hgs (HGF-regulated tyrosine kinase substrate)
- Htt (huntingtin)
- Ikbkg (inhibitor of kappaB kinase gamma)
- Itga4 (integrin alpha 4)
- Kif13a (kinesin family member 13A)
- Kif13b (kinesin family member 13B)
- Kif16b (kinesin family member 16B)
- Kif1a (kinesin family member 1A)
- Kif1b (kinesin family member 1B)
- Kif1c (kinesin family member 1C)
- Kif28 (kinesin family member 28)
- Kif5a (kinesin family member 5A)
- Kif5b (kinesin family member 5B)
- Kif5c (kinesin family member 5C)
- Kifc1 (kinesin family member C1)
- Kifc2 (kinesin family member C2)
- Limk2 (LIM domain kinase 2)
- Lin7a (lin-7 homolog A, crumbs cell polarity complex component)
- Lin7b (lin-7 homolog B, crumbs cell polarity complex component)
- Lin7c (lin-7 homolog C, crumbs cell polarity complex component)
- Lrrk2 (leucine-rich repeat kinase 2)
- Madd (MAP-kinase activating death domain)
- Map2 (microtubule-associated protein 2)
- Map2k1 (mitogen-activated protein kinase kinase 1)
- Mapk8 (mitogen-activated protein kinase 8)
- Mecp2 (methyl CpG binding protein 2)
- Mreg (melanoregulin)
- Mylk2 (myosin, light polypeptide kinase 2, skeletal muscle)
- Myo1c (myosin IC)
- Myo5a (myosin VA)
- Myo5b (myosin VB)
- Myo5c (myosin VC)
- Myo7a (myosin VIIA)
- Myrip (myosin VIIA and Rab interacting protein)
- Nde1 (nudE neurodevelopment protein 1)
- Ndel1 (nudE neurodevelopment protein 1 like 1)
- Nlgn1 (neuroligin 1)
- P2rx7 (purinergic receptor P2X, ligand-gated ion channel, 7)
- Pafah1b1 (platelet-activating factor acetylhydrolase, isoform 1b, subunit 1)
- Pdcd6ip (programmed cell death 6 interacting protein)
- Pdzd11 (PDZ domain containing 11)
- Picalm (phosphatidylinositol binding clathrin assembly protein)
- Ppfia2 (protein tyrosine phosphatase, receptor type, f polypeptide (PTPRF), interacting protein (liprin), alpha 2)
- Prkcz (protein kinase C, zeta)
- Prkn (parkin RBR E3 ubiquitin protein ligase)
- Psen1 (presenilin 1)
- Rab11a (RAB11A, member RAS oncogene family)
- Rab11b (RAB11B, member RAS oncogene family)
- Rab17 (RAB17, member RAS oncogene family)
- Rab1a (RAB1A, member RAS oncogene family)
- Rab27a (RAB27A, member RAS oncogene family)
- Rab3a (RAB3A, member RAS oncogene family)
- Rab3gap1 (RAB3 GTPase activating protein subunit 1)
- Rab7 (RAB7, member RAS oncogene family)
- Rasgrp1 (RAS guanyl releasing protein 1)
- Rims1 (regulating synaptic membrane exocytosis 1)
- Sdc1 (syndecan 1)
- Sdc4 (syndecan 4)
- Sdcbp (syndecan binding protein)
- Shroom2 (shroom family member 2)
- Slc2a4 (solute carrier family 2 (facilitated glucose transporter), member 4)
- Smpd3 (sphingomyelin phosphodiesterase 3, neutral)
- Snap25 (synaptosomal-associated protein 25)
- Snapin (SNAP-associated protein)
- Snca (synuclein, alpha)
- Snf8 (SNF8, ESCRT-II complex subunit, homolog (S. cerevisiae))
- Spg11 (SPG11, spatacsin vesicle trafficking associated)
- Stam (signal transducing adaptor molecule (SH3 domain and ITAM motif) 1)
- Steap3 (STEAP family member 3)
- Stk11 (serine/threonine kinase 11)
- Stxbp1 (syntaxin binding protein 1)
- Stxbp2 (syntaxin binding protein 2)
- Stxbp3 (syntaxin binding protein 3)
- Sybu (syntabulin (syntaxin-interacting))
- Synj1 (synaptojanin 1)
- Syt10 (synaptotagmin X)
- Syt11 (synaptotagmin XI)
- Syt4 (synaptotagmin IV)
- Syt6 (synaptotagmin VI)
- Tanc2 (tetratricopeptide repeat, ankyrin repeat and coiled-coil containing 2)
- Tcirg1 (T cell, immune regulator 1, ATPase, H+ transporting, lysosomal V0 protein A3)
- Tesk1 (testis specific protein kinase 1)
- Tmem230 (transmembrane protein 230)
- Tor1a (torsin family 1, member A (torsin A))
- Trak1 (trafficking protein, kinesin binding 1)
- Trim46 (tripartite motif-containing 46)
- Trim9 (tripartite motif-containing 9)
- Tsg101 (tumor susceptibility gene 101)
- Unc13a (unc-13 homolog A)
- Unc13b (unc-13 homolog B)
- Unc13c (unc-13 homolog C)
- Unc13d (unc-13 homolog D)
- Vps4a (vacuolar protein sorting 4A)
- Vps4b (vacuolar protein sorting 4B)
- Wasl (WASP like actin nucleation promoting factor)
